# GOBP_MACROPHAGE_FUSION

Organism: Homo sapiens
Source: MSigDB 2026.2.Hs, GO biological process

macrophage fusion

Members (5):
- ADAM9 (ADAM metallopeptidase domain 9)
- CD81 (CD81 molecule)
- DCSTAMP (dendrocyte expressed seven transmembrane protein)
- TREM2 (triggering receptor expressed on myeloid cells 2)
- TYROBP (transmembrane immune signaling adaptor TYROBP)

Exact source: GO:0034238
